positive regulation of transcription from RNA polymerase II promoter by galactose (GO:0000435)
Homo sapiens, miEAA, GO Annotations indirect mature

microRNAs (16):
- hsa-let-7d-5p
- hsa-miR-105-5p
- hsa-miR-129-5p
- hsa-miR-22-3p
- hsa-miR-3158-5p
- hsa-miR-3185
- hsa-miR-34a-5p
- hsa-miR-519d-5p
- hsa-miR-548e-5p
- hsa-miR-604
- hsa-miR-647
- hsa-miR-6762-3p
- hsa-miR-6772-3p
- hsa-miR-6885-3p
- hsa-miR-7853-5p
- hsa-miR-889-5p
